Organism: Mus musculus
Source: Gene Ontology annotations
Aspect: biological process
Evidence codes: IBA biological aspect of ancestor; IEA electronic annotation; IMP mutant phenotype; ISO sequence orthology; ISS sequence or structural similarity

Genes annotated directly (3):
- Nanp (N-acetylneuraminic acid phosphatase): involved in, ISS; IBA; ISO; IEA
- Nans (N-acetylneuraminic acid synthase (sialic acid synthase)): involved in, IEA; ISO
- Gne (glucosamine (UDP-N-acetyl)-2-epimerase/N-acetylmannosamine kinase): involved in, IMP PMID:11929971; IEA; ISO

GO term: N-acetylneuraminate biosynthetic process
The chemical reactions and pathways resulting in the formation of N-acetylneuraminate, the anion of 5-(acetylamino)-3,5-dideoxy-D-glycero-D-galacto-non-3-ulosonic acid.
Identifier: GO:0046380
Synonyms: N-acetylneuraminate anabolism; N-acetylneuraminate biosynthesis; N-acetylneuraminate formation; N-acetylneuraminate synthesis
Parent terms: is a N-acetylneuraminate metabolic process; is a amino sugar biosynthetic process; is a carboxylic acid biosynthetic process
